Zfp217
Mus musculus, miEAA, miRTarBase mature

microRNAs (3):
- mmu-miR-17-5p
- mmu-miR-297a-5p
- mmu-miR-301b-3p
